# HATPase c

Organism: Homo sapiens
Source: Enrichr library Pfam Domains 2019
Set type: genes whose proteins contain a domain or belong to a family
Resource: https://pfam.xfam.org/

Genes (14):
BCKDK, TOP2A, HSP90AB2P, PDK1, PDK3, HSP90AB1, PDK2, HSP90AA1, HSP90B1, HSP90AB3P, PDK4, TOP2B, HSP90AB4P, HSP90AA2P
